Relations of Homo sapiens NXPH3 in curated interaction databases, through Pathway Commons

NXPH3 interacts with ABL1 (IntAct) [PMID 17474147]; ACACB (BioGRID) [PMID 33961781]; ADAMTS7 (BioGRID) [PMID 33961781]; ADGRG1 (BioGRID) [PMID 33961781]; BMP8A (BioGRID) [PMID 33961781]; BRAT1 (BioGRID) [PMID 33961781]; CELSR1 (BioGRID) [PMID 33961781]; CELSR2 (BioGRID) [PMID 33961781]; CERCAM (BioGRID) [PMID 33961781]; CHRNA5 (BioGRID) [PMID 33961781]; CNTNAP1 (BioGRID) [PMID 33961781]; COL6A2 (BioGRID) [PMID 33961781]; CRK (IntAct) [PMID 17474147]; CSPG4 (BioGRID) [PMID 33961781]; CTBS (BioGRID) [PMID 33961781]; CTNNA2 (BioGRID) [PMID 33961781]; CUL4A (IntAct/BioGRID) [PMID 21145461]; DCP2 (IntAct/BioGRID) [PMID 26186194, 28514442]; FGFR4 (BioGRID) [PMID 33961781]; FRAS1 (BioGRID) [PMID 33961781]; FUT11 (BioGRID) [PMID 33961781]; GUSB (BioGRID) [PMID 33961781]; HYAL2 (BioGRID) [PMID 33961781]; IL17RA (BioGRID) [PMID 33961781]; INTS14 (BioGRID) [PMID 33961781].
NXPH3 interacts with IRAK1 (BioGRID) [PMID 33961781]; ITGA7 (BioGRID) [PMID 33961781]; LAMB2 (BioGRID) [PMID 33961781]; LAMB3 (BioGRID) [PMID 33961781]; LMF1 (BioGRID) [PMID 26186194, 33961781]; MAN2B2 (BioGRID) [PMID 33961781]; MELTF (BioGRID) [PMID 33961781]; MGAT5 (BioGRID) [PMID 33961781]; MIA3 (BioGRID) [PMID 33961781]; NAGA (BioGRID) [PMID 33961781]; NCK1 (IntAct) [PMID 17474147]; NRXN1 (HPRD) [PMID 9856994]; OAF (BioGRID) [PMID 33961781]; OLFM2 (BioGRID) [PMID 33961781]; OS9 (BioGRID) [PMID 33961781]; PALD1 (IntAct/BioGRID) [PMID 26186194, 28514442]; PCDH1 (BioGRID) [PMID 33961781]; PCSK9 (BioGRID) [PMID 33961781]; PRKD2 (BioGRID) [PMID 33961781]; PROS1 (BioGRID) [PMID 33961781]; PTPRU (BioGRID) [PMID 33961781]; SELENON (BioGRID) [PMID 33961781]; SEMG1 (BioGRID) [PMID 33961781]; SEMG2 (BioGRID) [PMID 33961781]; SRC (IntAct) [PMID 17474147].
NXPH3 interacts with SUFU (IntAct/BioGRID) [PMID 26186194, 28514442, 33961781]; SUMF1 (BioGRID) [PMID 33961781]; TAB1 (IntAct/BioGRID) [PMID 21900206]; THSD4 (BioGRID) [PMID 33961781]; TUBA1A (IntAct/BioGRID) [PMID 26186194, 28514442, 33961781]; TUBA1C (BioGRID) [PMID 33961781]; TUBA4A (IntAct/BioGRID) [PMID 26186194, 28514442, 33961781]; TUBB (BioGRID) [PMID 33961781]; TUBB8 (BioGRID) [PMID 33961781]; ZNG1A (BioGRID) [PMID 33961781].